# ischemia

Organism: Mus musculus
Source: Alliance of Genome Resources disease annotations
Further genes annotated only to more specific terms: 731
Evidence codes: IEA electronic annotation

A vascular disease that is characterized by a restriction in blood supply to tissues.

Associated genes (335):
- Abat: implicated via orthology, IEA based on Abat (Rno)
- Abcc5: marker via orthology, IEA based on Abcc5 (Rno)
- Abcg2: marker via orthology, IEA based on Abcg2 (Rno)
- Ace: marker via orthology, IEA based on Ace (Rno)
- Adcyap1: marker via orthology, IEA based on Adcyap1 (Rno)
- Adcyap1r1: marker via orthology, IEA based on Adcyap1r1 (Rno)
- Adgrl1: marker via orthology, IEA based on Adgrl1 (Rno)
- Adgrl3: marker via orthology, IEA based on Adgrl3 (Rno)
- Adipoq: implicated via orthology, IEA based on Adipoq (Rno)
- Adm (adrenomedullin): marker via orthology, IEA based on Adm (Rno)
- Adnp: implicated via orthology, IEA based on Adnp (Rno)
- Adora2a: implicated via orthology, IEA based on Adora2a (Rno)
- Adrb1: implicated via orthology, IEA based on Adrb1 (Rno)
- Adrb2: implicated via orthology, IEA based on Adrb2 (Rno)
- Ager: marker via orthology, IEA based on Ager (Rno)
- Agt: marker via orthology, IEA based on Agt (Rno)
- Agtr2: implicated via orthology, IEA based on Agtr2 (Rno)
- Ahr: marker via orthology, IEA based on Ahr (Rno)
- Aif1: marker via orthology, IEA based on Aif1 (Rno)
- Akt2: implicated via orthology, IEA based on Akt2 (Rno)
- Alb: marker via orthology, IEA based on Alb (Rno)
- Aldoa: marker via orthology, IEA based on Aldoa (Rno)
- Alox12 (arachidonate 12-lipoxygenase): marker via orthology, IEA based on Alox12 (Rno)
- Alox5: marker via orthology, IEA based on Alox5 (Rno)
- Angpt1: implicated via orthology, IEA based on ANGPT1 (Hsa)
- Angpt2: implicated via orthology, IEA based on Angpt2 (Rno)
- Anxa1: marker via orthology, IEA based on Anxa1 (Rno)
- Aoc3: implicated via orthology, IEA based on Aoc3 (Rno)
- Apaf1: marker via orthology, IEA based on Apaf1 (Rno)
- Apex1: marker via orthology, IEA based on Apex1 (Rno)
- Aqp4: marker via orthology, IEA based on Aqp4 (Rno)
- Arg1: marker via orthology, IEA based on Arg1 (Rno)
- Arid1b: implicated via orthology, IEA based on Arid1b (Rno)
- Asl: marker via orthology, IEA based on Asl (Rno)
- Ass1: marker via orthology, IEA based on Ass1 (Rno)
- Atg5: marker via orthology, IEA based on Atg5 (Rno)
- Atp5f1d: marker via orthology, IEA based on Atp5f1d (Rno)
- Bad: marker via orthology, IEA based on Bad (Rno)
- Bag1 (BCL2-associated athanogene 1): implicated via orthology, IEA based on Bag1 (Rno)
- Bag3: marker via orthology, IEA based on Bag3 (Rno)
- Bax (BCL2-associated X protein): marker via orthology, IEA based on Bax (Rno)
- Bdnf: marker via orthology, IEA based on Bdnf (Rno)
- Becn1: marker via orthology, IEA based on Becn1 (Rno)
- Bid: implicated via orthology, IEA based on Bid (Rno)
- Birc5: implicated via orthology, IEA based on Birc5 (Rno)
- Bmp6 (bone morphogenetic protein 6): marker via orthology, IEA based on Bmp6 (Rno)
- Bmpr2: marker via orthology, IEA based on Bmpr2 (Rno)
- Bsg: marker via orthology, IEA based on Bsg (Rno)
- Btg2: marker via orthology, IEA based on Btg2 (Rno)
- C3: marker via orthology, IEA based on C3 (Rno)
- C3ar1 (complement component 3a receptor 1): implicated via orthology, IEA based on C3ar1 (Rno)
- C5ar1 (complement component 5a receptor 1): implicated via orthology, IEA based on C5ar1 (Rno)
- Calca (calcitonin/calcitonin-related polypeptide, alpha): implicated via orthology, IEA based on Calca (Rno)
- Casp1: implicated via orthology, IEA based on Casp1 (Rno)
- Casp12: marker via orthology, IEA based on Casp12 (Rno)
- Casp3: implicated via orthology, IEA based on Casp3 (Rno)
- Casp6 (caspase 6): marker via orthology, IEA based on Casp6 (Rno)
- Casp9 (caspase 9): marker via orthology, IEA based on Casp9 (Rno)
- Cast: marker via orthology, IEA based on Cast (Rno)
- Cat: implicated via orthology, IEA based on Cat (Rno)
- Cav1: marker via orthology, IEA based on Cav1 (Rno)
- Ccl11 (C-C motif chemokine ligand 11): marker via orthology, IEA based on Ccl11 (Rno)
- Ccl12: implicated via orthology, IEA based on CCL2 (Hsa)
- Ccl2: marker via orthology, IEA based on Ccl2 (Rno) | implicated via orthology, IEA based on CCL2 (Hsa), Ccl2 (Rno)
- Ccl5: marker via orthology, IEA based on Ccl5 (Rno)
- Ccn2: marker via orthology, IEA based on Ccn2 (Rno)
- Ccnb1: marker via orthology, IEA based on Ccnb1 (Rno)
- Ccnd1: marker via orthology, IEA based on Ccnd1 (Rno)
- Ccne1 (cyclin E1): marker via orthology, IEA based on Ccne1 (Rno)
- Ccng1: marker via orthology, IEA based on Ccng1 (Rno)
- Cd14: marker via orthology, IEA based on Cd14 (Rno)
- Cd2ap: marker via orthology, IEA based on Cd2ap (Rno)
- Cd40: implicated via orthology, IEA based on Cd40 (Rno)
- Cd40lg: implicated via orthology, IEA based on Cd40lg (Rno)
- Cd44: marker via orthology, IEA based on Cd44 (Rno)
- Cd55: marker via orthology, IEA based on Cd55 (Rno)
- Cd55b: marker via orthology, IEA based on Cd55 (Rno)
- Cd59a: implicated via orthology, IEA based on Cd59b (Rno)
- Cd59b: implicated via orthology, IEA based on Cd59b (Rno)
- Cdc42: implicated via orthology, IEA based on Cdc42 (Rno)
- Cdk5: implicated via orthology, IEA based on Cdk5 (Rno)
- Cdk5r1: marker via orthology, IEA based on Cdk5r1 (Rno)
- Cdkn1a: marker via orthology, IEA based on Cdkn1a (Rno)
- Cdkn1b: marker via orthology, IEA based on Cdkn1b (Rno)
- Cfh: marker via orthology, IEA based on Cfh (Rno)
- Cfhr4: marker via orthology, IEA based on Cfh (Rno)
- Cldn1: marker via orthology, IEA based on Cldn1 (Rno)
- Cldn3: marker via orthology, IEA based on Cldn3 (Rno)
- Cldn4: marker via orthology, IEA based on Cldn4 (Rno)
- Cldn5: marker via orthology, IEA based on Cldn5 (Rno)
- Cnr1: implicated via orthology, IEA based on Cnr1 (Rno)
- Creb1: marker via orthology, IEA based on Creb1 (Rno)
- Crhr2: implicated via orthology, IEA based on Crhr2 (Rno)
- Crp: marker via orthology, IEA based on Crp (Rno)
- Csf3: implicated via orthology, IEA based on CSF3 (Hsa)
- Cspg4: marker via orthology, IEA based on Cspg4 (Rno)
- Ctns: implicated via orthology, IEA based on ERS1 (Sce)
- Ctsb: marker via orthology, IEA based on Ctsb (Rno)
- Cx3cl1: implicated via orthology, IEA based on Cx3cl1 (Rno)
- Cxcl1: marker via orthology, IEA based on Cxcl1 (Rno)
- Cxcl10: marker via orthology, IEA based on CXCL10 (Hsa), Cxcl10 (Rno)
- Cxcl12: marker via orthology, IEA based on Cxcl12 (Rno)
- Cxcl2: marker via orthology, IEA based on Cxcl2 (Rno)
- Cxcl5 (C-X-C motif chemokine ligand 5): marker via orthology, IEA based on Cxcl6 (Rno)
- Cxcr3 (C-X-C motif chemokine receptor 3): marker via orthology, IEA based on Cxcr3 (Rno)
- Cxcr4: implicated via orthology, IEA based on Cxcr4 (Rno)
- Cyba: marker via orthology, IEA based on Cyba (Rno)
- Cybb: marker via orthology, IEA based on Cybb (Rno)
- Cyp19a1: marker via orthology, IEA based on Cyp19a1 (Rno)
- Cyp1a2: marker via orthology, IEA based on Cyp1a2 (Rno)
- Cyp2e1: marker via orthology, IEA based on Cyp2e1 (Rno)
- Cysltr1: marker via orthology, IEA based on Cysltr1 (Rno)
- Cysltr2: marker via orthology, IEA based on Cysltr2 (Rno)
- Dcc: marker via orthology, IEA based on Dcc (Rno)
- Dll4 (delta like canonical Notch ligand 4): marker via orthology, IEA based on Dll4 (Rno)
- Dsg1a: marker via orthology, IEA based on Dsg1 (Rno)
- Dsg1b: marker via orthology, IEA based on Dsg1 (Rno)
- Dsg1c: marker via orthology, IEA based on Dsg1 (Rno)
- Edn1: marker via orthology, IEA based on Edn1 (Rno)
- Edn2: marker via orthology, IEA based on Edn2 (Rno)
- Ednrb: marker via orthology, IEA based on Ednrb (Rno)
- Eef2: marker via orthology, IEA based on Eef2 (Rno)
- Egf: implicated via orthology, IEA based on EGF (Hsa)
- Egfbp2: marker via orthology, IEA based on Klk1 (Rno)
- Egr1: marker via orthology, IEA based on Egr1 (Rno)
- Eif2ak3: implicated via orthology, IEA based on Eif2ak3 (Rno)
- Eif2s1: implicated via orthology, IEA based on Eif2s1 (Rno)
- Eno2: implicated via orthology, IEA based on Eno2 (Rno)
- Ep300: marker via orthology, IEA based on Ep300 (Rno)
- Epas1: marker via orthology, IEA based on Epas1 (Rno)
- Epha2: implicated via orthology, IEA based on Epha2 (Rno)
- Ercc1 (excision repair cross-complementing rodent repair deficiency, complementation group 1): implicated via orthology, IEA based on Ercc1 (Rno)
- F2 (coagulation factor II): implicated via orthology, IEA based on F2 (Rno)
- F7: implicated via orthology, IEA based on F7 (Hsa)
- Fas: implicated via orthology, IEA based on Fas (Rno)
- Fasl: marker via orthology, IEA based on Faslg (Rno)
- Fgf1: implicated via orthology, IEA based on FGF1 (Hsa), Fgf1 (Rno)
- Fos: marker via orthology, IEA based on Fos (Rno)
- Fosl1: marker via orthology, IEA based on Fosl1 (Rno)
- Fosl2: marker via orthology, IEA based on Fosl2 (Rno)
- Gapdh: marker via orthology, IEA based on Gapdh (Rno)
- Gapdhrt: marker via orthology, IEA based on Gapdh (Rno)
- Gapdhrt2: marker via orthology, IEA based on Gapdh (Rno)
- Gch1 (GTP cyclohydrolase 1): marker via orthology, IEA based on Gch1 (Rno)
- Gh: implicated via orthology, IEA based on GH1 (Hsa)
- Gja1: marker via orthology, IEA based on Gja1 (Rno)
- Gjb2: marker via orthology, IEA based on Gjb2 (Rno)
- Glud1: marker via orthology, IEA based on Glud1 (Rno)
- Gnai2: marker via orthology, IEA based on Gnai2 (Rno)
- Gnai3: marker via orthology, IEA based on Gnai3 (Rno)
- Gpt: marker via orthology, IEA based on Gpt (Rno)
- Gpx3: implicated via orthology, IEA based on GPX3 (Hsa)
- Gria1: marker via orthology, IEA based on Gria1 (Rno)
- Grik2: implicated via orthology, IEA based on Grik2 (Rno)
- Grik5: implicated via orthology, IEA based on Grik5 (Rno)
- Grin2a: marker via orthology, IEA based on Grin2a (Rno)
- Grin2b: marker via orthology, IEA based on Grin2b (Rno)
- Gsr: marker via orthology, IEA based on Gsr (Rno)
- Hc: implicated via orthology, IEA based on C5 (Rno)
- Hif1a: marker via orthology, IEA based on Hif1a (Rno)
- Hmgb1: marker via orthology, IEA based on Hmgb1 (Rno)
- Hmgcr: implicated via orthology, IEA based on Hmgcr (Rno)
- Hmox1: implicated via orthology, IEA based on Hmox1 (Rno)
- Hp: marker via orthology, IEA based on Hp (Rno)
- Hrh3: implicated via orthology, IEA based on Hrh3 (Rno)
- Hspa1a: marker via orthology, IEA based on Hspa1a (Rno)
- Hspa1b: marker via orthology, IEA based on HSPA1B (Hsa), Hspa1a (Rno)
- Hspa5: implicated via orthology, IEA based on Hspa5 (Rno)
- Htr1b: marker via orthology, IEA based on Htr1b (Rno)
- Icam1: implicated via orthology, IEA based on Icam1 (Rno)
- Ifng: marker via orthology, IEA based on Ifng (Rno)
- Il10: marker via orthology, IEA based on Il10 (Rno) | implicated via orthology, IEA based on IL10 (Hsa), Il10 (Rno)
- Il13: implicated via orthology, IEA based on IL13 (Hsa) | marker via orthology, IEA based on Il13 (Rno)
- Il18: marker via orthology, IEA based on Il18 (Rno)
- Il6: implicated via orthology, IEA based on Il6 (Rno)
- Irf1: marker via orthology, IEA based on Irf1 (Rno)
- Itga2b: implicated via orthology, IEA based on Itga2b (Rno)
- Itgav: implicated via orthology, IEA based on Itgav (Rno)
- Itgb3: implicated via orthology, IEA based on Itgb3 (Rno)
- Jak2: implicated via orthology, IEA based on Jak2 (Rno)
- Kcnj8: implicated via orthology, IEA based on Kcnj8 (Rno)
- Kcnn4: implicated via orthology, IEA based on Kcnn4 (Rno)
- Kdr: marker via orthology, IEA based on Kdr (Rno)
- Keap1 (kelch-like ECH-associated protein 1): marker via orthology, IEA based on Keap1 (Rno)
- Kit: marker via orthology, IEA based on Kit (Rno)
- Kitl: marker via orthology, IEA based on Kitlg (Rno)
- Klk1: marker via orthology, IEA based on Klk1 (Rno)
- Klk1b1: marker via orthology, IEA based on Klk1 (Rno)
- Klk1b11: marker via orthology, IEA based on Klk1 (Rno)
- Klk1b16: marker via orthology, IEA based on Klk1 (Rno)
- Klk1b21: marker via orthology, IEA based on Klk1 (Rno)
- Klk1b22: marker via orthology, IEA based on Klk1 (Rno)
- Klk1b24: marker via orthology, IEA based on Klk1 (Rno)
- Klk1b26: marker via orthology, IEA based on Klk1 (Rno)
- Klk1b27: marker via orthology, IEA based on Klk1 (Rno)
- Klk1b3: marker via orthology, IEA based on Klk1 (Rno)
- Klk1b4: marker via orthology, IEA based on Klk1 (Rno)
- Klk1b5: marker via orthology, IEA based on Klk1 (Rno)
- Klk1b8: marker via orthology, IEA based on Klk1 (Rno)
- Klk1b9: marker via orthology, IEA based on Klk1 (Rno)
- Lbp: marker via orthology, IEA based on Lbp (Rno)
- Ldlr (low density lipoprotein receptor): marker via orthology, IEA based on Ldlr (Rno)
- Lep: implicated via orthology, IEA based on Lep (Rno)
- Lipc: marker via orthology, IEA based on Lipc (Rno)
- Lonp1: implicated via orthology, IEA based on Lonp1 (Rno)
- Manf: marker via orthology, IEA based on Manf (Rno)
- Map1lc3a: marker via orthology, IEA based on Map1lc3a (Rno)
- Map2: marker via orthology, IEA based on Map2 (Rno)
- Mapk8: implicated via orthology, IEA based on Mapk8 (Rno)
- Mapk8ip3: implicated via orthology, IEA based on Mapk8ip3 (Rno)
- Mb: implicated via orthology, IEA based on MB (Hsa)
- Mbl2 (mannose-binding lectin (protein C) 2): implicated via orthology, IEA based on MBL2 (Hsa)
- Met: marker via orthology, IEA based on Met (Rno)
- Mmp14 (matrix metallopeptidase 14 (membrane-inserted)): implicated via orthology, IEA based on Mmp14 (Rno)
- Mmp3: marker via orthology, IEA based on Mmp3 (Rno)
- Mmp9: implicated via orthology, IEA based on Mmp9 (Rno)
- Mpo: marker via orthology, IEA based on Mpo (Rno)
- mt-Atp6: marker via orthology, IEA based on Mt-atp6 (Rno)
- mt-Atp8: marker via orthology, IEA based on Mt-atp8 (Rno)
- mt-Cytb: marker via orthology, IEA based on Mt-cyb (Rno)
- Mthfr: implicated via orthology, IEA based on MTHFR (Hsa)
- Mtor: implicated via orthology, IEA based on Mtor (Rno)
- Muc1: marker via orthology, IEA based on Muc1 (Rno)
- Muc13: marker via orthology, IEA based on Muc13 (Rno)
- Muc2 (mucin 2): marker via orthology, IEA based on Muc2 (Rno)
- Nes: marker via orthology, IEA based on Nes (Rno)
- Nfkbia: marker via orthology, IEA based on Nfkbia (Rno)
- Nod2: marker via orthology, IEA based on Nod2 (Rno)
- Nos1: implicated via orthology, IEA based on Nos1 (Rno)
- Nos2: marker via orthology, IEA based on Nos2 (Rno)
- Nos3 (nitric oxide synthase 3, endothelial cell): implicated via orthology, IEA based on Nos3 (Rno)
- Nox4: marker via orthology, IEA based on Nox4 (Rno)
- Npy: marker via orthology, IEA based on Npy (Rno)
- Nqo1: marker via orthology, IEA based on Nqo1 (Rno)
- Nr1h4: marker via orthology, IEA based on Nr1h4 (Rno)
- Oga: implicated via orthology, IEA based on Oga (Rno)
- Oprm1: marker via orthology, IEA based on Oprm1 (Rno)
- Otc: marker via orthology, IEA based on Otc (Rno)
- Oxt: implicated via orthology, IEA based on Oxt (Rno)
- Parg: implicated via orthology, IEA based on Parg (Rno)
- Parp1 (poly (ADP-ribose) polymerase family, member 1): marker via orthology, IEA based on Parp1 (Rno)
- Pcsk2: marker via orthology, IEA based on Pcsk2 (Rno)
- Pde5a: implicated via orthology, IEA based on Pde5a (Rno)
- Pecam1: implicated via orthology, IEA based on Pecam1 (Rno)
- Pf4: implicated via orthology, IEA based on Pf4 (Rno)
- Pik3r1: marker via orthology, IEA based on Pik3r1 (Rno)
- Pklr: marker via orthology, IEA based on Pklr (Rno)
- Pla2g4a: implicated via orthology, IEA based on Pla2g4a (Rno)
- Plat: implicated via orthology, IEA based on Plat (Rno)
- Plau (plasminogen activator, urokinase): marker via orthology, IEA based on Plau (Rno)
- Pld2: marker via orthology, IEA based on Pld2 (Rno)
- Pnmt: marker via orthology, IEA based on PNMT (Hsa)
- Polr2a: marker via orthology, IEA based on Polr2a (Rno)
- Ppp1r15a: marker via orthology, IEA based on PPP1R15A (Hsa)
- Ppp3ca: implicated via orthology, IEA based on Ppp3ca (Rno)
- Prkca: marker via orthology, IEA based on Prkca (Rno)
- Proc: implicated via orthology, IEA based on PROC (Hsa)
- Prss2 (serine protease 2): marker via orthology, IEA based on Prss2 (Rno)
- Ptafr: implicated via orthology, IEA based on Ptafr (Rno)
- Pten: implicated via orthology, IEA based on Pten (Rno)
- Ptges (prostaglandin E synthase): marker via orthology, IEA based on Ptges (Rno)
- Ptgs1: implicated via orthology, IEA based on PTGS1 (Hsa)
- Ptgs2: implicated via orthology, IEA based on Ptgs2 (Rno)
- Ptk2: marker via orthology, IEA based on Ptk2 (Rno)
- Ptk2b: implicated via orthology, IEA based on Ptk2b (Rno)
- Rela: marker via orthology, IEA based on Rela (Rno)
- S100b: marker via orthology, IEA based on S100b (Rno)
- Scfd1: marker via orthology, IEA based on Scfd1 (Rno)
- Scnn1a: implicated via orthology, IEA based on mec-4 (Cel)
- Scnn1b: implicated via orthology, IEA based on mec-4 (Cel)
- Scnn1g (sodium channel, nonvoltage-gated 1 gamma): implicated via orthology, IEA based on mec-4 (Cel)
- Sele: marker via orthology, IEA based on Sele (Rno)
- Sell: marker via orthology, IEA based on Sell (Rno)
- Selp: marker via orthology, IEA based on Selp (Rno)
- Serpinc1: marker via orthology, IEA based on Serpinc1 (Rno)
- Serpine1: implicated via orthology, IEA based on Serpine1 (Rno)
- Serpine2: marker via orthology, IEA based on Serpine2 (Rno)
- Serping1: implicated via orthology, IEA based on SERPING1 (Hsa)
- Sf1: implicated via orthology, IEA based on Sf1 (Rno)
- Sftpc: implicated via orthology, IEA based on Sftpc (Rno)
- Siah1a (siah E3 ubiquitin protein ligase 1A): marker via orthology, IEA based on Siah1 (Rno)
- Siah1b: marker via orthology, IEA based on Siah1 (Rno)
- Sigmar1: implicated via orthology, IEA based on Sigmar1 (Rno)
- Sis: marker via orthology, IEA based on Si (Rno)
- Slc2a1: marker via orthology, IEA based on Slc2a1 (Rno)
- Slc2a3: marker via orthology, IEA based on Slc2a3 (Rno)
- Slc30a4: marker via orthology, IEA based on Slc30a4 (Rno)
- Slc34a1: marker via orthology, IEA based on Slc34a1 (Rno)
- Slc6a11: marker via orthology, IEA based on Slc6a11 (Rno)
- Slc8a1: marker via orthology, IEA based on Slc8a1 (Rno)
- Slc8a2: marker via orthology, IEA based on Slc8a2 (Rno)
- Slc8a3: marker via orthology, IEA based on Slc8a3 (Rno)
- Slc9a1: implicated via orthology, IEA based on Slc9a1 (Rno)
- Slco1b2: marker via orthology, IEA based on Slco1b2 (Rno)
- Slk: marker via orthology, IEA based on Slk (Rno)
- Socs1: marker via orthology, IEA based on Socs1 (Rno)
- Socs3: implicated via orthology, IEA based on Socs3 (Rno)
- Socs4: marker via orthology, IEA based on Socs4 (Rno)
- Sod2: implicated via orthology, IEA based on SOD2 (Hsa) | marker via orthology, IEA based on Sod2 (Rno)
- Src: marker via orthology, IEA based on Src (Rno)
- Stat1: implicated via orthology, IEA based on Stat1 (Rno)
- Stat2: marker via orthology, IEA based on Stat2 (Rno)
- Stat5a: marker via orthology, IEA based on Stat5a (Rno)
- Stat5b: marker via orthology, IEA based on Stat5b (Rno)
- Stat6: marker via orthology, IEA based on Stat6 (Rno)
- Stc1: marker via orthology, IEA based on Stc1 (Rno)
- Stc2: marker via orthology, IEA based on Stc2 (Rno)
- Sult1e1: marker via orthology, IEA based on Sult1e1 (Rno)
- Tbxas1 (thromboxane A synthase 1, platelet): implicated via orthology, IEA based on Tbxas1 (Rno)
- Tfam (transcription factor A, mitochondrial): implicated via orthology, IEA based on Tfam (Rno)
- Tgfbr2: marker via orthology, IEA based on Tgfbr2 (Rno)
- Th: marker via orthology, IEA based on TH (Hsa)
- Thbd: marker via orthology, IEA based on Thbd (Rno)
- Timp3: marker via orthology, IEA based on Timp3 (Rno)
- Tjp1: marker via orthology, IEA based on Tjp1 (Rno)
- Tlr2: marker via orthology, IEA based on Tlr2 (Rno)
- Tlr3 (toll-like receptor 3): marker via orthology, IEA based on Tlr3 (Rno)
- Tlr4: marker via orthology, IEA based on Tlr4 (Rno)
- Tmbim6: marker via orthology, IEA based on Tmbim6 (Rno)
- Tnf: marker via orthology, IEA based on Tnf (Rno)
- Tnfrsf1a (tumor necrosis factor receptor superfamily, member 1a): implicated via orthology, IEA based on Tnfrsf1a (Rno)
- Traf6: marker via orthology, IEA based on Traf6 (Rno)
- Trem1: implicated via orthology, IEA based on Trem1 (Rno)
- Trp53: marker via orthology, IEA based on Tp53 (Rno)
- Trpc6: implicated via orthology, IEA based on Trpc6 (Rno)
- Trpm7: marker via orthology, IEA based on Trpm7 (Rno)
- Txn1 (thioredoxin 1): marker via orthology, IEA based on Txn1 (Rno)
- Txn2: marker via orthology, IEA based on Txn2 (Rno)
- Txnrd1: marker via orthology, IEA based on Txnrd1 (Rno)
- Txnrd2: marker via orthology, IEA based on Txnrd2 (Rno)
- Vcam1: marker via orthology, IEA based on Vcam1 (Rno)
- Vegfc: marker via orthology, IEA based on Vegfc (Rno)
- Vwf (Von Willebrand factor): marker via orthology, IEA based on Vwf (Rno)
- Xdh: marker via orthology, IEA based on Xdh (Rno)
- Zfp354a: marker via orthology, IEA based on Zfp354a (Rno)

Identifier: DOID:326
Synonyms: ischemias
Parent terms: is a vascular disease; is a Pathologic Processes
Child terms with annotated genes: limb ischemia (17); retinal ischemia (7); brain ischemia (581); Reperfusion Injury (220); Myocardial Ischemia (513)
